miR-217 (seed ACUGCAU)
Homo sapiens, TargetScanHuman 8.0

Members: hsa-miR-217 UACUGCAUCAGGAACUGAUUGGA; hsa-miR-6807-3p CACUGCAUUCCUGCUUGGCCCAG

Method: default predictions from seed matches in 3' UTRs; a lower score predicts stronger repression

Cumulative weighted context++ score -0.4 or lower (33):
URB2, APPBP2, SELENOI, UBL3, ANLN, SPOPL, TMTC4, BEND6, CCNYL1, MPC1, RABL3, DMRT2, DACH2, YWHAG, PTP4A1, ACER3, TMEM178A, CILK1, DACH1, COX18, USP27X, WNT3, MAF, POGLUT2, C5orf24,
ELOC, EIF1B, MTURN, TDG, VSNL1, MIER3, ZNF302, GMFB

Score from -0.4 to -0.2 (152):
SOS1, HOMER1, YAF2, LIN54, PPP4R2, CDYL2, DLEU1, SLC4A5, FXR1, RAD23B, ANO3, PPM1D, RILPL1, HMGN3, DAB1, CHRDL1, ATP9A, LUC7L3, SRSF10, CUL4B, FRMD5, DNAJC5, OTUD7B, KLHL29, GKAP1,
ATP8A1, HOXC11, E2F3, TM9SF3, PICALM, RTF1, HERPUD1, AAK1, YTHDC1, FOXJ3, OTUD1, EIF5B, AGFG1, C5orf15, HNRNPA3, RBFOX1, CACHD1, HIPK3, STAU2, CHN2, VAT1L, RAB4A, CHST11, ASXL3, SEC23IP,
YME1L1, RAP2C, LHX1, BRMS1L, TPD52L2, ZBTB21, FIGN, HOMER2, SENP7, FBXO11, MRPS28, DKK1, KIAA0087, KCTD9, ZNF207, IARS1, PDCD6IP, ARID2, LYRM9, NUP58, AFF3, QKI, SENP5, MXI1, NAP1L1,
GMPS, NDN, DLGAP2, CLIC4, TMSB4X, C4orf46, GPM6A, SLC19A2, NR4A2, ASB9, SFPQ, EIF3J, TBX20, SELENOK, AKT3, PTEN, ADGRB3, SEMA3A, SARAF, PROX1, STX1A, MAPK1, NPAS3, PNRC2, ENAH,
BCL11B, FEM1C, EHMT1, RIMS2, CABCOCO1, AKAIN1, RUNX2, TACC2, RLIM, FGFR2, SLC38A2, FBN2, PALM2AKAP2, DCP2, INSIG2, ZNF385D, RAB37, MMGT1, INTS2, ESCO1, CTDSPL2, HSPA9, WAPL, USP15, SIRT1,
MYEF2, ZNF711, KRAS, SEL1L, ZC3H12B, NME6, EDIL3, PLXNA4, LMO7, ATMIN, STT3A, GXYLT1, SENP6, CERS6, CASTOR2, CDK5R1, NF1, COL8A1, REST, G3BP2, HNRNPA2B1, ADSS2, RAB3IP, TBC1D15, HNRNPA1,
HNF1B, TMEM135

Score weaker than -0.2, or not scored (275):
GOLIM4, COL21A1, EEA1, SUZ12, NT5C1B, ASAP2, ZDHHC3, GOLGA1, RASD1, CLU, SCUBE3, PIKFYVE, PCDH8, PRPF38B, KMT5B, PLPPR4, ZNF45, PPM1F, TTC28, GDI2, ARID1A, ABCC9, POU3F3, UBE2E3, PEAK1,
ZFAND5, DST, FLJ00104, NCOA7, FREM2, MOSPD1, MACF1, GATAD2B, HNRNPUL1, STRBP, PHF1, CREBZF, DYRK1A, ONECUT2, LONRF3, ASF1A, RBM39, ZBTB16, EHD4, PARD3B, ADCYAP1, ZNF280C, ATG7, ELMOD1, PURB,
MID2, KPNA4, TCF12, PANK3, FOXP1, CAMK1D, YWHAB, ESRRG, CNNM2, LRRC40, AMOT, NLGN1, PCDH17, HIF1A, PCNX2, DYNC1LI2, MRE11, NEUROD1, ABL2, SNAP25, WWC3, ACVR2A, YY1, ATRN, RIMKLA,
SCN2A, CUL5, KLF12, MOSMO, RP5-850E9.3, ZSWIM6, CADPS2, GAB1, RAP1B, EGR1, ROBO1, DNAJA1, FAF2, SLITRK3, H2BC7, FTO, MED13, NIPBL, JMJD1C, CLOCK, CALD1, ELL, TACC1, TCF7L2, CTC-432M15.3,
PDS5B, XPO4, AP3M1, SOX11, RNF150, FSD1L, SNX27, STOX2, CXXC5, G6PC1, FBXO21, ZFHX2, PCMT1, CDS2, PRR14L, NAA30, PSIP1, KCNH5, PPARGC1A, RUNX1, MTF2, APOOL, POLG, DENR, ABCC1,
SLC4A4, MEIS1, SIK2, HARS1, SEPTIN11, G3BP1, DGKH, PGAP4, AMD1, CNOT4, INHBA, KCNB1, BCL9L, CORO1C, PTCD1, PDPN, MON2, PSMF1, FAM149B1, KMT5A, EPHA7, WASF3, ROCK1, AHSA2P, NCAM1,
RANBP2, ARHGAP12, RCAN1, ZFP69B, ZBTB20, HIVEP3, MTDH, CHSY1, ARK2N, PCDH1, SINHCAF, CSMD2, USP7, TAF1D, ZNF704, FNDC3B, USP37, RPGRIP1L, ZNF445, WDFY4, MIGA2, KIF2A, BRD10, FOXO3, MED1,
ATP6V1A, MTF1, SLC39A10, CMC1, DESI2, SLC30A5, RBM38, THRA, LCOR, MYPN, YWHAH, KCNA3, TNIK, ZNF423, EML6, TMEM68, SATB1, DUSP3, KCTD16, SLC23A2, EPHA5, TARBP2, AZIN1, CSGALNACT2, AEBP2,
CAND1, TGFBR2, LRRTM3, KMT2D, ZC3H4, CELF2, EIF4A2, VPS29, PAX3, UBXN2B, RAPGEF6, TIAL1, SOX6, STRN, SHMT1, SLC6A1, ARHGAP32, GBX2, SHISA9, SUPT3H, FOXO4, USP38, METTL8, SEPTIN6, REEP5,
PPM1E, EIF4E3, PMPCB, MGAT4A, GALNTL6, GRIK2, ATAD2B, MFSD6, USP47, AC068987.1, ELAVL2, ANKRD50, TET2, ATP5MF-PTCD1, CNTNAP5, EPC1, TRERF1, SH3PXD2A, TLK2, SLC35H1, PPP1CB, DOCK4, IKZF3, SSH1, FOXG1,
ST8SIA3, CDH1, PLEKHM1, TRMT1L, NT5C1B-RDH14, FAXC, BTG1, MSH6, ZNRF2, ATCAY, SDC2, RBM20, NOVA1, AGO2, ANK3, FN1, NUFIP2, TMEM167A, ZNF516, REEP1, PCARE, RALGPS1, ATP1B1, ZIC1, SH3BP4
